Organism: Homo sapiens
Source: Harmonizome dataset DisGeNET Gene-Disease Associations
Set type: disease
Association: gene-disease associations curated from genetic association studies
Measurement: genetic association by data aggregation from genome-wide association and other genetic association studies

Genes (8):
- ASL (argininosuccinate lyase)
- CDKN2A (cyclin dependent kinase inhibitor 2A)
- MIB1 (MIB E3 ubiquitin protein ligase 1)
- MKI67 (marker of proliferation Ki-67)
- MT-CO2 (mitochondrially encoded cytochrome c oxidase II)
- PTGS2 (prostaglandin-endoperoxide synthase 2)
- SST (somatostatin)
- VEGFA (vascular endothelial growth factor A)

Gene list: Recurrent Meningioma
Link: https://www.disgenet.org/browser/0/1/0/C1335713
